Organism: Mus musculus
Source: Alliance of Genome Resources disease annotations
Evidence codes: IEA electronic annotation

Associated genes (1):
- Fem1b (fem 1 homolog b): implicated via orthology, IEA based on FEM1B (Hsa)

Disease: neurodevelopmental disorder with behavioral, ear, and skeletal abnormalities
An autosomal dominant intellectual developmental disorder characterized by behavioral phenotypes and a variable set of malformations, including brain anomalies, clubfeet, skeletal abnormalities, and facial dysmorphism that has material basis in heterozygous mutation in the FEM1B gene on chromosome 15q23.
Identifier: DOID:0070809
Synonyms: NEDBES
Parent terms: is a autosomal dominant intellectual developmental disorder; is a Musculoskeletal Abnormalities
